# L-cysteine desulfhydrase activity

Organism: Saccharomyces cerevisiae S288C
Source: Gene Ontology annotations
Aspect: molecular function
Evidence codes: IDA direct assay

Catalysis of the reaction: L-cysteine + H2O = hydrogen sulfide + pyruvate + NH4+ + H+.

Genes annotated directly (1):
- IRC7 (cysteine-S-conjugate beta-lyase IRC7): enables, IDA (part of L-cysteine catabolic process; occurs in cytoplasm) PMID:25871637

Identifier: GO:0080146
Parent terms: is a carbon-sulfur lyase activity
